Disease: COX deficiency, infantile mitochondrial myopathy
Species: Drosophila melanogaster
Database: Alliance of Genome Resources disease annotations
Description: A cytochrome-c oxidase deficiency disease characterized by myotonia, abnormalities of the heart and kidneys, and lactic acidosis.
Identifier: DOID:0050713
Synonyms: fatal infantile cardioencephalomyopathy due to cytochrome c oxidase deficiency; fatal infantile COX deficiency; fatal infantile cytochrome C oxidase deficiency; fatal infantile encephalocardiomyopathy
Parent terms: is a hypertrophic cardiomyopathy; is a cytochrome-c oxidase deficiency disease; is a mitochondrial encephalomyopathy
Child terms with annotated genes: mitochondrial complex IV deficiency nuclear type 2 (1); mitochondrial complex IV deficiency nuclear type 6 (1); mitochondrial complex IV deficiency nuclear type 9 (1); mitochondrial complex IV deficiency nuclear type 13 (1)
Evidence codes: IEA electronic annotation

Associated genes (1):
- CG42376 (uncharacterized protein): implicated via orthology, IEA based on COA6 (Sce)

Further genes annotated to more specific terms (3):
CG13018, CG3803, Scox
